heme metabolic process
Bos taurus, Gene Ontology annotations

The chemical reactions and pathways involving heme, any compound of iron complexed in a porphyrin (tetrapyrrole) ring.

Identifier: GO:0042168
Synonyms: haem metabolic process; haem metabolism; heme metabolism
Parent terms: is a porphyrin-containing compound metabolic process; is a pigment metabolic process
Child terms with annotated genes: heme biosynthetic process (16); heme oxidation (2); heme catabolic process (4)
Aspect: biological process
Evidence codes: IBA biological aspect of ancestor; ISS sequence or structural similarity

Genes annotated directly (2):
- HPX (hemopexin): involved in, IBA
- BDH2 (3-hydroxybutyrate dehydrogenase 2): involved in, ISS

Further genes annotated to more specific terms (21):
- ATP5IF1 (ATP synthase inhibitory factor subunit 1)
- ALAD (aminolevulinate dehydratase)
- HMOX2 (heme oxygenase 2)
- COX15 (cytochrome c oxidase assembly homolog COX15)
- ABCC2 (ATP binding cassette subfamily C member 2)
- ALAS1 (5'-aminolevulinate synthase 1)
- FLVCR1 (FLVCR choline and heme transporter 1)
- HMBS (hydroxymethylbilane synthase)
- FECH (ferrochelatase)
- ALAS2 (5'-aminolevulinate synthase 2)
- BLVRA (biliverdin reductase A)
- TMEM14C (transmembrane protein 14C)
- COX10 (cytochrome c oxidase assembly factor heme A:farnesyltransferase COX10)
- HMOX1 (heme oxygenase 1)
- UROS (uroporphyrinogen III synthase)
- PPOX (protoporphyrinogen oxidase)
- BLVRB (biliverdin reductase B)
- ABCB10 (ATP binding cassette subfamily B member 10)
- PGRMC1 (progesterone receptor membrane component 1)
- UROD (uroporphyrinogen decarboxylase)
- CPOX (coproporphyrinogen oxidase)
